Retinal thinning
Homo sapiens, Enrichr library DisGeNET

Set type: genes associated with a disease
Resource: https://www.disgenet.org

Genes (9):
ABCA4, CFAP418, CNGB3, COL2A1, ELOVL4, HLA-A, LAMA1, PROM1, PRPH2
